# purine deoxyribonucleoside metabolic process

Organism: Canis lupus familiaris
Source: Gene Ontology annotations
Aspect: biological process
Evidence codes: IEA electronic annotation

The chemical reactions and pathways involving any one of a family of organic molecules consisting of a purine base covalently bonded to a sugar deoxyribose (a deoxyribonucleoside).

Genes annotated directly (1):
- DGUOK (deoxyguanosine kinase): involved in, IEA

Further genes annotated to more specific terms (3):
PNP, URAD, XDH

Identifier: GO:0046122
Synonyms: purine deoxyribonucleoside metabolism
Parent terms: is a purine nucleoside metabolic process
Child terms with annotated genes: deoxyadenosine metabolic process (3); deoxyinosine metabolic process (3); purine deoxyribonucleoside catabolic process (3)
